protein farnesyltransferase activity
Aspergillus nidulans FGSC A4, Gene Ontology annotations

Catalysis of the reaction: L-cysteinyl-[protein] + (2E,6E)-farnesyl diphosphate = S-(2E,6E)-farnesyl-L-cysteinyl-[protein] + diphosphate.

Identifier: GO:0004660
Synonyms: protein-cysteine farnesyltransferase activity
Parent terms: is a protein prenyltransferase activity
Aspect: molecular function
Evidence codes: IBA biological aspect of ancestor; IEA electronic annotation

Genes annotated directly (2):
- ANIA_02002 (protein farnesyltransferase ram1): contributes to, IBA | enables, IEA
- ramB (bifunctional protein farnesyltransferase/protein geranylgeranyltransferase): contributes to, IBA; IEA | enables, IEA
